# hypomyelinating leukodystrophy 4

Organism: Xenopus tropicalis
Source: Alliance of Genome Resources disease annotations
Evidence codes: IEA electronic annotation

A hypomyelinating leukodystrophy characterized by autosomal recessive inheritance of hypotonia, nystagmus, psychomotor developmental delay, and severe hypomyelinating leukoencephalopathy that has material basis in homozygous mutation in the HSPD1 gene on chromosome 2q33.

Associated genes (1):
- hspd1 (heat shock protein family D (Hsp60) member 1): implicated via orthology, IEA based on HSPD1 (Hsa)

Identifier: DOID:0060789
Synonyms: HLD4; MITCHAP60 disease; mitochondrial HSP60 chaperonopathy; Pelizaeus-Merzbacher-like disease due to HSPD1 mutation
Parent terms: is a autosomal recessive disease; is a hypomyelinating leukodystrophy; is a mitochondrial metabolism disease
